Organism: Rattus norvegicus
Source: miEAA, GO Annotations indirect mature

microRNAs (1):
rno-miR-125b-5p

microRNA set: 25-hydroxycholecalciferol-23-hydroxylase activity (GO:0062180)
